# FRS-mediated FGFR3 signaling

Organism: Homo sapiens
Source: Harmonizome dataset Reactome Pathways 2024
Set type: pathway
Association: protein-pathway associations from curated pathways
Measurement: association by literature curation

Genes (20):
FGF1 FGF16 FGF17 FGF18 FGF2 FGF20 FGF23 FGF4 FGF5 FGF8 FGF9 FGFR3 FRS2 FRS3 GRB2 HRAS KRAS NRAS PTPN11 SOS1

Link: https://reactome.org/PathwayBrowser/#/R-HSA-5654706
